Synaptic term: synapse maturation
Species: Homo sapiens
Database: SynGO expert annotations, shown on human orthologs
Identifier: GO:0060074
Parent terms: under synapse organization
Child terms with annotated genes: regulation of synapse maturation (28)

Genes annotated directly (7):
- ROBO2 (roundabout guidance receptor 2): (Intact tissue, Cultured neurons, Genetic transformation, Antibody, Confocal, Whole-cell patch clamp) PMID 34686348
- ABL2 (ABL proto-oncogene 2, non-receptor tyrosine kinase): (Intact tissue, Genetic transformation, Two-photon microscopy, Whole-cell patch clamp) PMID 27335408
- PFN1 (profilin 1): (Cultured neurons, RNAi / shRNA, Confocal, Whole-cell patch clamp) PMID 26951674
- VEZT (vezatin, adherens junctions transmembrane protein): (Cultured neurons, Genetic transformation, Confocal, Microscopy) PMID 22745500
- LNX1 (ligand of numb-protein X 1): (Intact tissue, Genetic transformation, Electron Microscopy, IP + WB/MSMS) PMID 30185604
- SLIT2 (slit guidance ligand 2): (Intact tissue, Cultured neurons, Genetic transformation, Antibody, Confocal, Whole-cell patch clamp) PMID 34686348
- BCAN (brevican): (Cultured neurons, Genetic transformation, Antibody, Super resolution, Western blot, Biochemical fractionation, Protein-protein interaction) PMID 28712654

Further genes annotated to more specific terms (28):
- IGSF9 (immunoglobulin superfamily member 9)
- DAB1 (DAB adaptor protein 1)
- CNTNAP1 (contactin associated protein 1)
- CLSTN1 (calsyntenin 1)
- MDGA2 (MAM domain containing glycosylphosphatidylinositol anchor 2)
- DLGAP4 (DLG associated protein 4)
- C1QL2 (complement C1q like 2)
- SEMA7A (semaphorin 7A (JohnMiltonHagen blood group))
- SNX27 (sorting nexin 27)
- MDGA1 (MAM domain containing glycosylphosphatidylinositol anchor 1)
- CAMK2B (calcium/calmodulin dependent protein kinase II beta)
- NRN1 (neuritin 1)
- ROCK2 (Rho associated coiled-coil containing protein kinase 2)
- YWHAZ (tyrosine 3-monooxygenase/tryptophan 5-monooxygenase activation protein zeta)
- PAK1 (p21 (RAC1) activated kinase 1)
- RELN (reelin)
- VPS35 (VPS35 retromer complex component)
- PAK2 (p21 (RAC1) activated kinase 2)
- ROCK1 (Rho associated coiled-coil containing protein kinase 1)
- EXOC2 (exocyst complex component 2)
- NEFL (neurofilament light chain)
- PAK3 (p21 (RAC1) activated kinase 3)
- FGF7 (fibroblast growth factor 7)
- SDC2 (syndecan 2)
- NRG2 (neuregulin 2)
- ADGRB3 (adhesion G protein-coupled receptor B3)
- FGF22 (fibroblast growth factor 22)
- AGO2 (argonaute RISC catalytic component 2)
